Organism: Homo sapiens
Source: Rat Genome Database disease ontology annotations
Evidence codes: EXP inferred from experiment; IDA direct assay

Genes annotated directly (2):
- CSF3 (colony stimulating factor 3): IDA PMID:23087180
- HMGB1 (high mobility group box 1): EXP from CTD PMID:23146691

Further genes annotated to more specific terms (38):
ADA2, CCL26, CCR3, CCR5, CD163, CD36, CD40LG, CTLA4, CX3CL1, CX3CR1, ELN, F3, FAS, FCAR, FCGR3B, FGF2, GDNF, GFRA1, IGF1, IL10, IL5, ITGAM, KIR3DS1, LTF, MMP2,
MMP9, MPO, PRTN3, PTPN22, SEPTIN5, STAT3, THBD, TLR2, TNF, TNFRSF1A, TNFRSF1B, VEGFA, VTN

Disease: Systemic Vasculitis
A heterogeneous group of diseases characterized by inflammation and necrosis of the blood vessel walls.
Identifier: DOID:9003199
Synonyms: SNV; Systemic necrotizing vasculitis; Systemic Vasculitides
Parent terms: is a vasculitis
Child terms with annotated genes: Anti-Neutrophil Cytoplasmic Antibody-Associated Vasculitis (34); polyarteritis nodosa (8)
